Organism: Homo sapiens
Source: DISEASES (Jensen lab), knowledge channel; confidence from 1 to 5

Genes annotated directly (2):
- SCNN1B (sodium channel epithelial 1 subunit beta): confidence 5, MedlinePlus
- SCNN1G (sodium channel epithelial 1 subunit gamma): confidence 5, MedlinePlus

Term: Liddle syndrome
A renal tubular transport disease that is characterized by hypertension and hypokalemia caused by dysregulation of epithelial sodium channels causing over expression of the channel.
Identifier: DOID:0050477
Synonyms: Liddle's syndrome; LIDLS; pseudoaldosteronism
Parent terms: is a syndrome; is a renal tubular transport disease
